Organism: Mus musculus
Source: Mouse Genome Informatics, Mammalian Phenotype annotations of single-gene genotypes

Genes whose perturbation gives this phenotype (1):
- Myh6 (myosin, heavy polypeptide 6, cardiac muscle, alpha): Myh6<tm2Jse>/Myh6<tm2Jse> PMID:24829265; Myh6<tm3.1Jse>/Myh6<tm3.1Jse> PMID:24829265

Phenotype: calcified myocardium
pathologic deposition of calcium salts in the myocardium
Identifier: MP:0010534
Parent terms: is a dystrophic cardiac calcinosis; is a abnormal myocardium layer morphology
